Organism: Homo sapiens
Source: Harmonizome dataset GeneRIF Biological Term Annotations
Set type: biological term
Association: gene-biological term associations from literature-supported statements describing functions of genes
Measurement: association by literature curation

Genes (17):
- ADH1C (alcohol dehydrogenase 1C (class I), gamma polypeptide)
- CA2 (carbonic anhydrase 2)
- CYP1A1 (cytochrome P450 family 1 subfamily A member 1)
- DLG2 (discs large MAGUK scaffold protein 2)
- ERBB2 (erb-b2 receptor tyrosine kinase 2)
- F11 (coagulation factor XI)
- FASN (fatty acid synthase)
- GSTP1 (glutathione S-transferase pi 1)
- HLA-DRB1 (major histocompatibility complex, class II, DR beta 1)
- KIT (KIT proto-oncogene, receptor tyrosine kinase)
- OTOF (otoferlin)
- PTGS2 (prostaglandin-endoperoxide synthase 2)
- PTH1R (parathyroid hormone 1 receptor)
- PTH2R (parathyroid hormone 2 receptor)
- RHOA (ras homolog family member A)
- RHOB (ras homolog family member B)
- RHOC (ras homolog family member C)

Gene set: ile
